# Osteoporosis

Organism: Homo sapiens
Source: Enrichr library GeDiPNet 2023
Set type: genes associated with a disease
Resource: http://gedipnet.bicnirrh.res.in/

Genes (283):
ABCC9, ACTG1, ADAMTS2, ADCY10, ADCY5, AEBP1, AGPAT2, AIP, AKR1D1, ALB, ALDH7A1, ANOS1, ANTXR2, ANXA2, AR, ARMC5, ASAH1, ATIC, ATP7A, ATP7B, B3GALT6, B3GAT3, BANF1, BAZ1B, BMP2,
BSCL2, CA2, CALCR, CANT1, CAP1, CAT, CAV1, CAVIN1, CBS, CCN6, CCT2, CDC73, CDH23, CHD7, CHST3, CLEC11A, CLIP2, COL1A1, COL1A2, COL7A1, COPB2, CTC1, CTDP1, CYB5A, CYP11A1,
CYP11B1, CYP17A1, CYP19A1, CYP24A1, CYP27A1, DAAM2, DKC1, DKK1, DMRT3, DOK6, DUSP6, EFEMP2, EIF2AK3, ELN, ENO1, ERCC6, ESR1, ESR2, FBLN5, FGA, FGB, FGF17, FGF8, FGFR1, FKBP10,
FOS, FSHR, FTCDNL1, G6PC1, GALNS, GALT, GAPDH, GATA4, GCM2, GK, GLB1, GNAS, GNRH1, GNRHR, GORAB, GPAA1, GPC6, GPD2, GPR35, GPX1, GSN, GTF2I, GTF2IRD1, HAMP, HBB,
HDAC5, HFE, HJV, HLA-DQA1, HLA-DQB1, HPGD, HS6ST1, HSD17B4, HSD3B2, HSD3B7, HSPG2, IDH2, IFIH1, IFT122, IFT43, IFT52, IGF1, IL12A, IL12RB1, IL1B, IL6, IL6R, IRF5, KCNJ8, KISS1,
KISS1R, KL, KRT18P57, LAMA3, LAMB3, LAMC2, LETM1, LIFR, LIMK1, LMNA, LRP5, LRP6, LTF, MAP3K1, MECOM, MEN1, MGLL, MLXIPL, MMEL1, MMP1, MMP14, MMP2, MST1, NDUFAF1, NELFA,
NGLY1, NHERF1, NHP2, NOP10, NOTCH2, NR0B1, NR5A1, NSD2, NSMF, OSBPL1A, OXCT1, P4HB, PARK7, PARN, PCCA, PCCB, PDE11A, PDE8B, PDLIM4, PEX12, PGLS, PHGDH, PIGT, PIR, PKM,
PLEK, PLOD1, PLOD2, PLS3, PMM2, PNP, POF1B, POLD1, POLG, POLG2, POMC, POR, POU2AF1, PPARG, PRDM5, PRDX3, PRKACA, PRKAR1A, PRLR, PROK2, PROKR2, PSAT1, PSMA2, PSMA5, PTH,
PYCR1, RAB31, RAB3GAP1, RAB7B, RAP1A, RECQL4, REN, RFC2, RNU4ATAC, RPL11, RPS16P8, RRM2B, RSU1, RTEL1, RUNX2, SGMS2, SH3PXD2B, SLC25A19, SLC25A4, SLC34A1, SLC37A4, SLC7A7, SLCO2A1, SMAD3, SMPD1,
SMS, SOD2, SOX6, SOX9, SP7, SPARC, SPIB, SPRY4, SRY, STAT1, SVIL, TAC3, TACR3, TBC1D8, TBL2, TCF4, TENT5A, TERC, TERT, TGFB1, TINF2, TLN1, TMEM165, TNF, TNFRSF11A,
TNFRSF11B, TNFSF11, TNFSF15, TNPO3, TONSL, TPI1, TPM4, TRIP11, TUBA1B, TWNK, U2AF1, USB1, USP8, VAMP7, VCL, VDR, VPS53, WDR1, WDR11, WDR19, WDR35, WNT1, WNT3A, WRAP53, WRN,
WT1, WWOX, XYLT2, ZBTB20, ZDHHC13, ZFPM2, ZMPSTE24, ZNF469
